Set: cellular response to insulin stimulus (GO:0032869)
Species: Caenorhabditis elegans
Database: WormEnrichr library Coexpression Predicted GO Biological Process 2018
Set type: genes predicted for the term from their co-expression with genes already linked to it

Genes (200):
aat-5, abts-3, acr-5, acy-2, aex-3, amt-3, avr-14, bug-1, C18B12.4, cab-1, cal-4, camt-1, cca-1, ccb-1, cccp-1, cdka-1, cha-1, cho-1, ckk-1, ckr-2, cle-1, clip-1, clp-4, cmk-1, cpna-4,
cpna-5, daf-19, daf-37, daf-4, daf-5, daf-7, dgk-1, dkf-2, dlk-1, dop-1, dop-2, dop-3, dop-5, dyc-1, dyn-1, eat-4, egl-10, egl-2, egl-21, egl-3, egl-8, exc-5, exc-7, F10E7.9, F21D12.3,
F41C3.8, F54C9.7, fbxl-1, flp-1, flp-18, flp-3, flp-7, flp-9, gar-1, gar-2, gar-3, gbb-1, gbb-2, gcy-15, gcy-7, glc-3, glr-5, gnrr-4, gpa-3, gpa-7, gpcp-1, grk-2, hda-4, hif-1, hlh-11,
hlh-30, ida-1, ipla-2, jnk-1, jph-1, K11H12.9, kcc-2, kin-1, kin-2, kin-29, klu-1, klu-2, kvs-1, let-756, lgc-39, lgc-46, lgc-50, lgc-56, lin-14, lin-59, lite-1, M03C11.1, madd-4, marc-5, mdl-1,
mec-4, mef-2, mgl-2, mgl-3, mnk-1, mvk-1, nac-3, nca-2, ncr-1, ncx-4, nhr-6, nhx-4, nlg-1, nlp-14, npr-14, npr-16, npr-28, npr-3, odr-10, olrn-1, pde-1, pde-3, pde-4, pdfr-1, pkc-1,
plc-1, ppm-2, prk-1, ptl-1, qui-1, rab-3, rbf-1, rga-6, rgs-1, rimb-1, sad-1, saeg-1, sbt-1, scd-2, sek-1, sem-4, ser-3, ser-4, slo-2, sma-9, snt-1, snt-3, snt-4, snt-5, soc-2,
sol-1, sta-1, sulp-1, svh-5, syd-1, syx-2, tag-180, tax-6, tbc-16, tbc-8, tmc-1, tom-1, tpa-1, trk-1, trp-1, trp-2, twk-7, tyra-3, ubc-17, ubc-21, ubc-8, unc-10, unc-103, unc-104, unc-108,
unc-13, unc-14, unc-16, unc-17, unc-18, unc-2, unc-25, unc-31, unc-36, unc-41, unc-43, unc-49, unc-51, unc-53, unc-7, unc-73, unc-77, unc-79, unc-80, unc-9, unc-94, vhp-1, Y42A5A.1, zfh-2, zfp-1
